Organism: Mus musculus
Source: miEAA, NPInter mature

microRNAs (4):
- mmu-miR-135b-5p
- mmu-miR-128-3p
- mmu-miR-6539
- mmu-miR-135a-5p

microRNA set: Gm6893
